Organism: Homo sapiens
Source: Harmonizome dataset CCLE Cell Line Proteomics
Set type: cell line
Association: gene-cell line associations by differential expression of genes across cell lines
Measurement: protein expression by mass spectrometry

Genes (308):
ELAVL4, HPGD, AZGP1, POLR2D, KLHL20, UBE2T, PIGQ, FADD, XIRP1, GDPGP1, HGSNAT, GSTT1, YES1, TOR1A, SH3BP2, USP51, SIGMAR1, MRPS23, KNSTRN, TAMM41, AGPAT4, APOL2, ANAPC16, EXOSC4, JCAD,
RAI14, SLC35F2, CNGB1, BNIP3, ITGB3, LRP8, SIX4, CASP9, ZNF48, FREM2, WDR41, GMPR, NELL1, ABHD10, OGFOD2, PLEKHA3, HEATR1, KDELR3, TRADD, HLA-C, DCLK1, SDCBP2, ZZZ3, RBM10, MSANTD4,
GRN, SGCE, FEM1B, RNF214, ARHGAP21, PDCL3, TMED9, SCN11A, ATP6V1B1, PHLDB1, LYPD3, BCL7C, AP1G1, RBM17, HARS1, LY6D, HPCAL4, PRKAR2B, SPPL2B, ARFGEF1, GPATCH11, MCOLN1, LDB1, LMNB2, LRIG1,
KEAP1, PSMD1, RRP7A, COPG1, CUL9, S100B, DGLUCY, CAB39, CBLB, SPDL1, IKBIP, SDHA, RNASEH1, DOT1L, ZBTB9, DDX5, NR3C1, TCOF1, NUP107, OSBP2, PRPH, GPX8, BRAF, OPA3, FARSA,
PIGK, KIF18A, ITM2C, CDC25C, NMNAT1, DYNC1I1, GGNBP2, CARD10, SLC9A6, HDAC9, NFX1, FXR1, SNX19, AP2S1, STX10, SFT2D2, WTAP, MT2A, COX7A2, CWC27, LYPLA2, DCUN1D2, RPS10, ANXA6, CRBN,
MIEF1, CCL14, SPIN2B, LGALS9, POC1B-GALNT4, SMOC1, SLC50A1, VEGFA, GPX3, HNRNPC, PRKCD, DPYSL2, MACROH2A1, RPS24, TLCD3A, NDUFAF4, TAX1BP1, ARHGAP29, SACK1F, YY1, SEC16A, GDI1, FBXO42, SRP72, RPL12,
CSNK2A1, GLB1, TAF9B, RAMAC, PXN, TMEM208, MEIS1, SPOUT1, AHSG, PPP2R5B, ARID5B, AQP3, ALKBH2, TRMT2B, ELL2, DNAAF5, PDCD4, PRAF2, ARL6IP6, HABP2, NDUFB6, NFIC, APIP, SPN, FKBP11,
PKD2, INSL6, MAPRE2, CDT1, ATF1, CDC73, SEZ6L2, LRRFIP2, JUNB, SOX2, TSC2, FAM162A, SQSTM1, CDCA2, HNRNPAB, ACSL6, EXOC7, MICA, EP400, CAPN7, SEPTIN2, SLC38A5, ART4, CPNE2, HLA-A,
DENND11, MSN, OPA1, FKBP9, ZKSCAN4, ALKBH3, PCYOX1, PRR14L, MRPS11, MRPS25, SPARC, TCEAL3, TCF20, GPS1, CSN2, QSOX1, PDE4D, MLH1, RBM15B, PHKA1, ATG4A, THOC5, TFAM, WASF2, CEACAM5,
USP28, RAP1GDS1, ABCC5, PARN, HP1BP3, PPP1CB, POC1B, CTNNAL1, TRIP12, PIK3AP1, ZFTRAF1, SUPT5H, PROSER1, SLC12A2, PPP1R11, CCDC85C, AHSA1, CLDND1, CNTN1, LARP4, GALK1, KRT1, SESTD1, CALD1, ENTPD6,
GTF2H2, CP, TMCO6, MED26, FAM50A, PDRG1, REXO2, LACTB2, GTF2IRD1, ABCD3, MATR3, SIRT5, NIPSNAP2, MRPL23, PURB, ASF1A, PPM1L, PPP1R8, PRKCSH, LACTB, SDE2, RCOR1, EHMT1, HPCAL1, MTFMT,
KLHL22, SLC2A6, DHRS1, BRK1, TOR1AIP1, PTPN2, SLCO4A1, CENPF, MARCKS, SERPINB1, GTF3C3, GCLM, CAMSAP2, PHKA2, ERAP2, BSDC1, FNDC3B, ERLEC1, STEEP1, TIPIN, RUFY1, MFGE8, BTD, DDI2, MMP14,
SYNPO, CDCA7L, C5orf24, AMZ2, NME2, FLRT3, SYTL2, SCO2

Set: NCIH1435_LUNG
Lung Adenocarcinoma cell line (Cancer Cell Line Encyclopedia)
Link: https://depmap.org/portal/cell_line/NCIH1435_LUNG
